# IL-4 Signaling Pathway

Organism: Homo sapiens
Source: miEAA, miRPathDB WikiPathways mature

microRNAs (58):
hsa-miR-105-5p, hsa-miR-10b-5p, hsa-miR-124-3p, hsa-miR-125a-5p, hsa-miR-125b-5p, hsa-miR-126-3p, hsa-miR-135a-5p, hsa-miR-138-5p, hsa-miR-139-5p, hsa-miR-141-3p, hsa-miR-145-5p, hsa-miR-146a-5p, hsa-miR-155-5p, hsa-miR-15a-5p, hsa-miR-195-5p, hsa-miR-196b-5p, hsa-miR-199a-5p, hsa-miR-19a-3p, hsa-miR-200a-3p, hsa-miR-200b-3p, hsa-miR-200c-3p, hsa-miR-203a-3p, hsa-miR-21-5p, hsa-miR-221-3p, hsa-miR-223-3p,
hsa-miR-23a-3p, hsa-miR-23b-3p, hsa-miR-29b-1-5p, hsa-miR-29b-3p, hsa-miR-30c-5p, hsa-miR-323a-3p, hsa-miR-34a-5p, hsa-miR-365a-3p, hsa-miR-371b-3p, hsa-miR-378a-3p, hsa-miR-422a, hsa-miR-429, hsa-miR-451a, hsa-miR-455-5p, hsa-miR-4703-3p, hsa-miR-4774-3p, hsa-miR-487a-3p, hsa-miR-490-5p, hsa-miR-494-3p, hsa-miR-497-5p, hsa-miR-503-3p, hsa-miR-5089-3p, hsa-miR-542-3p, hsa-miR-550a-3p, hsa-miR-5581-3p,
hsa-miR-663a, hsa-miR-668-3p, hsa-miR-6846-3p, hsa-miR-6859-3p, hsa-miR-6883-3p, hsa-miR-7-5p, hsa-miR-7973, hsa-miR-9-3p
